Organism: Danio rerio
Source: Alliance of Genome Resources disease annotations
Evidence codes: IEA electronic annotation

Associated genes (1):
- phkb (phosphorylase kinase, beta): implicated via orthology, IEA based on PHKB (Hsa), Phkb (Mmu)

Disease: glycogen storage disease IXB
A glycogen storage disease IX characterized by autosomal recessive inheritance of hepatomegaly, short stature, hypotonia and accumulation of glycogen in both liver and muscle, without clinical symptoms, that has material basis in compound heterozygous mutation in the PHKB gene on chromosome 16q12.
Identifier: DOID:0111041
Synonyms: glycogenosis due to liver and muscle phosphorylase kinase deficiency; glycogenosis of liver and muscle, autosomal recessive; glycogenosis type 9B; glycogenosis type IXb; glycogen storage disease type 9B; glycogen storage disease type IXb
Parent terms: is a glycogen storage disease IX
